# placenta blood vessel development

Organism: Canis lupus familiaris
Source: Gene Ontology annotations
Aspect: biological process
Evidence codes: IEA electronic annotation

The process whose specific outcome is the progression of a blood vessel of the placenta over time, from its formation to the mature structure.

Genes annotated directly (1):
- PKD2 (polycystin 2, transient receptor potential cation channel): involved in, IEA

Further genes annotated to more specific terms (1):
- HEY2 (hes related family bHLH transcription factor with YRPW motif 2)

Identifier: GO:0060674
Parent terms: is a blood vessel development; part of placenta development
Child terms with annotated genes: labyrinthine layer blood vessel development (1)
